Organism: Mus musculus
Source: CellMarker 2.0
Tissue: Kidney
Condition: normal

Marker genes (5):
- Fos (Fos proto-oncogene, AP-1 transcription factor subunit): experiment (PMID 33159963)
- Egr1 (early growth response 1): experiment (PMID 33159963)
- Acta2 (actin alpha 2, smooth muscle, aorta): experiment (PMID 30826016, 33176333)
- Mapk12 (mitogen-activated protein kinase 12): experiment (PMID 33159963)
- Junb (jun B proto-oncogene, AP-1 transcription factor subunit): experiment (PMID 33159963)

Cell type: Myofibroblast, Kidney
Cell Ontology: CL:0000186
Papers: Representation and relative abundance of cell-type selective markers in whole-kidney RNA-Seq data. Kidney international 2019 (PMID 30826016) | Targeting fibroblast growth factor 23-responsive pathways uncovers controlling genes in kidney mineral metabolism. Kidney international 2020 (PMID 33159963) | Decoding myofibroblast origins in human kidney fibrosis. Nature 2020 (PMID 33176333)
